# PMC5895374-medi-97-e9832-s001.xlsx-intersection DEGs-down

Organism: Homo sapiens
Source: Enrichr library Rummagene signatures
Set type: gene sets mined from supplementary tables of open-access papers
Resource: https://rummagene.com/

Labelled down (173):
PDLIM7, ESYT2, TTBK2, LMO7, MPP7, DUSP19, B3GALNT2, UGGT2, SSBP2, EDIL3, CBFA2T2, PELO, DESI2, RGS5, HECTD2, BPNT1, PLD5, MAP3K20, PIK3C3, MACROD2, CWC27, TBC1D1, MARK1, ZNF512, ARIH1,
NAP1L1, FILIP1L, MCPH1, BLTP3B, NFIA, TSPYL6, SLC39A6, HDX, BTG3, VIM, ECM2, SMTN, SETMAR, NTRK3, ATOH8, PDHA1, PRKAR1A, IK, FHL5, INPP5A, PTPN21, PCNP, ITGBL1, TSPYL1, EVC2,
ITGA9, ARMC10, PRKAB2, PTBP2, CLIP1, MIER1, SBDS, TAGLN, ATP10A, ADAMTS9, JAK2, GRIA3, AKAP12, RAP1A, RHOB, ITGB1, FILIP1, IL31RA, PPFIA2, FOXC1, HNRNPDL, TAF5L, ATRNL1, NEGR1, SNX18,
HDGFL3, FAT3, ERC1, CTNNA1, SLC16A1, LYNX1-SLURP2, HSP90AB3P, ZNF638, DDX6, OSGIN2, MYH11, HSP90AB1, MEIS1, MYO1D, LIG3, NEXN, MSRB3, ANO1, RECK, CSRP1, OTUD7B, GRK5, CLDND1, RBPMS, FAM161A,
SNX21, LRCH3, CNOT7, S1PR3, GNG12, PACSIN2, TMEM237, CDH19, SELENOW, HDAC9, GTF2H5, ST6GAL2, SLC25A3, ARHGAP5, SMNDC1, MTMR11, SOD1, PGC, ZNF644, ARMCX4, HSPA4L, TPH1, CHML, SKIC3, PDE8B,
PDE1A, TBX18, SSPN, MYLK, FRYL, LSMEM1, ITIH5, ITGA11, CEP70, PTGES3, WWP2, WFS1, AK9, TC2N, PRUNE2, KLHL27, LYNX1, ADGRA3, PIGX, SLC24A4, PTGIR, ZMYND11, JPH1, CDK8, MAGEE1,
CNTN1, CRYZL1, RPRD1A, ABCD3, ACTN4, DIP2C, PNN, UNC13C, KAT7, EEF1A1, ATL2, NAP1L4, FBLIM1, HIF3A, ST3GAL3, MATR3, EEF1A1P5, SNX25, MYO18B, FBXO8, FGF1, MTUS2, MINDY3

Study: PMC5895374
